lacrimoauriculodentodigital syndrome 1
Caenorhabditis elegans, Alliance of Genome Resources disease annotations

A syndrome that has material basis in heterozygous mutation in the tyrosine kinase domain of the FGFR2 gene on chromosome 10q26 and that is characterized by autosomal dominant inheritance of abnormalities affecting the lacrimal and salivary glands and ducts, ears, teeth and fingers and toes.

Identifier: DOID:0050331
Synonyms: Lacrimo-auriculo-dento-digital syndrome 1; LADD1; LADD Syndrome 1
Parent terms: is a autosomal dominant disease; is a LADD syndrome
Evidence codes: IEA electronic annotation

Associated genes (1):
- egl-15 (Myoblast growth factor receptor egl-15;receptor protein-tyrosine kinase): implicated via orthology, IEA based on FGFR2 (Hsa)
